Organism: Mus musculus
Source: MSigDB 2026.2.Mm, GO molecular function

Members (5):
- Agxt (alanine-glyoxylate aminotransferase)
- Agxt2 (alanine-glyoxylate aminotransferase 2)
- Gpt (glutamic pyruvic transaminase, soluble)
- Gpt2 (glutamic pyruvate transaminase (alanine aminotransferase) 2)
- Mgat4a (mannoside acetylglucosaminyltransferase 4, isoenzyme A)

Gene list: GOMF_L_ALANINE_OXO_ACID_TRANSAMINASE_ACTIVITY
L-alanine:oxo-acid transaminase activity
Exact source: GO:0047635
